T98G
Homo sapiens, Harmonizome dataset COSMIC Cell Line Gene Mutation Profiles

A immortal human brain-derived cell line cell that has the characteristics: Human cell line derived from glioblastoma multiforme (Caucasian). Hyperpentaploid chromosome count. TKG0471(Deposited from Tohoku Univ.). (Cell Line Ontology, CLO_0050636)

Set type: cell line
Association: gene-cell line associations by mutation of gene in cell line
Measurement: gene mutation by data aggregation

Genes (399):
ABCA13, ABCG1, ACTBL2, ADGRB3, ADGRF1, AGXT2, AIFM3, AK9, ALDOB, AMD1, ANGPTL2, ANK3, ANKRD11, ANO5, AP4B1, AP5Z1, APC, ARGFX, ATAD3A, ATN1, ATP11B, ATP1A4, ATP6V0D2, AXDND1, B4GALT7,
BAIAP2L2, BARD1, BBS10, BBS12, BCAN, BCAS3, BDP1, BICDL1, BLM, BLTP2, BOK, BRCA2, BRPF1, BTBD8, C1QTNF9, C6, CACNA2D1, CACNG5, CAPN7, CARMIL3, CASKIN2, CC2D2B, CCDC144NL, CCNA2, CD163,
CD19, CD2, CD93, CDC37, CDH9, CDHR2, CEMIP2, CEP290, CEP83, CFAP43, CFAP65, CGREF1, CLCN2, CLSTN1, CLSTN2, CNBD1, CNDP1, CNTLN, CNTN3, CNTNAP2, CNTRL, COL4A4, COPB1, CPNE5, CRACR2B,
CREB3L3, CRTC2, CST11, CTC1, CTNNB1, CYP2B6, CYTH3, DACT1, DAPK2, DCC, DCDC1, DCHS1, DDX12P, DEFA5, DENND5B, DES, DLL1, DMD, DNA2, DNAAF1, DNAH6, DNAH9, DNAI4, DNM3, DOK5,
DPEP1, DSEL, DSG2, DTX2, DYSF, EFEMP1, EFHB, EIF3L, ELAVL3, ELFN1, EML2, ENTR1, EPB41L4A, ERC1, ERP27, ESX1, ESYT2, ETNPPL, EVI5, EXOSC2, F13A1, F8, FAM135B, FAM13B, FAT4,
FBXO11, FBXW10, FCGR2B, FCRL6, FFAR3, FLG, FLNB, FLT4, FNDC3B, FOSL2, FOXK1, FRG1, FRYL, FSIP2, GARIN3, GAS2L1, GDA, GIMAP2, GMPR2, GPR149, GPR179, GRID2IP, H2BC15, H6PD, HCLS1,
HECTD2, HES1, HLA-DOA, HLA-DQB1, HMCN1, HRNR, HTT, HUNK, HYDIN, IFNB1, IGF2R, IGLL1, IGSF10, IL5, IL7R, ILK, IMMT, INA, ING1, INO80D, INPP5B, IRF9, ITGAL, ITGB2, ITGB3,
JAG1, KALRN, KCNH8, KDM5A, KEL, KIAA1217, KIAA1671, KIF13B, KIR3DL3, KMT2C, KRT15, KRT26, KRT33B, KRTAP10-1, KRTAP5-2, KRTAP5-7, LAMA3, LAMA5, LAMB2, LCN9, LEFTY1, LHFPL1, LLGL2, LMO7, LPAR1,
LRIT3, LRP1B, LRRC18, LRRC4C, LRRK1, MAGI2, MAK, MAN1C1, MAP3K1, MAP3K19, MAPRE3, MAST2, MGA, MIS18BP1, MKI67, MKX, MMEL1, MPP7, MRPL24, MTPAP, MTUS2, MUC16, MUC4, MUC6, MYCBP2,
MYH2, MYO18B, N4BP2L2, NAALADL2, NEK11, NFKB1, NFRKB, NOTCH3, NPHP4, NPHS2, NUP188, NUP43, OGFOD1, OR10K1, OR10Z1, OR13C2, OR2AG1, OR2G2, OR4K14, OR52H1, OR5D18, OR5K3, ORMDL3, OSMR, P2RY12,
P2RY2, PCDH11X, PCDHA12, PCDHB18P, PCDHGB4, PCM1, PER1, PEX13, PHOX2A, PICK1, PIGC, PKHD1, PLBD1, PLCB3, PLCD3, PLD5, PLEKHN1, PLPPR2, PLXNA4, POF1B, POFUT3, POTEC, PPP1R3C, PPP6R2, PPT1,
PRB2, PRKCI, PRKG2, PRKN, PRPH2, PRRC2A, PRRC2C, PSMC2, PTEN, PTGIS, PTPRC, PTTG1IP, PYGB, RAB4A, RALGAPB, RANGAP1, RASEF, RIF1, RNF145, RNF17, RP1, RTL1, RUNDC1, SALL1, SAMD9,
SCAND3, SCEL, SDK1, SECISBP2L, SEMA3F, SETD2, SH2D3C, SHANK2, SHPRH, SIX1, SLC22A7, SLC2A9, SLC34A1, SLC35F4, SLC38A6, SLC4A2, SLC8A1, SLC9C1, SLC9C2, SLCO1B1, SLFN11, SLFN5, SLITRK1, SLK, SLX4,
SMC2, SOCS2, SOCS5, SPART, SPRED2, SPTA1, SRCAP, SRSF2, SRSF3, ST6GALNAC4, STAC, STEAP1, STRBP, TAC1, TBC1D9B, TCF12, TEAD1, TEX2, THAP6, THEMIS, THSD7B, TLN2, TLR3, TMEM94, TMPRSS15,
TMPRSS2, TNFSF13, TNNI3, TOP1MT, TOP3B, TP53, TP73, TRAPPC9, TRHR, TRIM13, TRIM58, TRPC3, TSHZ3, TSPEAR, TTC7A, TTLL4, TTN, UBA3, UBR4, UMOD, UNC5CL, UNC79, USP43, USP48, UTP6,
VANGL2, VEZF1, VPS13A, WDPCP, WDR81, XIRP1, XRCC4, ZBTB39, ZCCHC4, ZFAT, ZIK1, ZNF213, ZNF250, ZNF257, ZNF321P, ZNF415, ZNF417, ZNF468, ZNF48, ZNF492, ZNF646, ZNF701, ZNF793, ZNF808
